Organism: Homo sapiens
Source: Enrichr library UK Biobank GWAS v1
Set type: genes mapped to variants associated with a trait
Resource: https://www.ukbiobank.ac.uk/tag/gwas/

Genes (172):
ADAMTS16, ADAMTS18, ADAMTS19, ADAMTS2, ADAMTS20, ADAMTS3, ADAMTS7, ADAMTS9, ADGRG7, AKAP13, ANGPTL7, ASAP1, BABAM2, BBS9, BICC1, BLK, BMP4, BMP7, CALCRL, CCND2, CHRND, CITED2, CNTROB, COL24A1, COL5A1,
COL6A2, COL8A1, COQ8A, CRYAA, CWC27, DCDC1, DIRC3, DUSP29, EDEM2, EDEM3, ELP4, ERG, EXOC2, EXOC3L2, FAM184B, FBN2, FBXL7, FGF9, FLI1, FOXD2, FRAT2, FRMD4A, FTMT, GALNT6, GDF2,
GHSR, GLI3, GLIS1, GLIS3, GNL1, GRB10, HAAO, HDAC11, HERC1, HEXIM2, HMGA2, IFT54, IGF1, IGF1R, IGF2, IGF2BP3, IGFBP5, INTS11, INTU, JUP, KATNA1, KAZALD1, KCNQ1, KDM4B, KIF6,
KLHL22, L3MBTL3, LCORL, LINC02898, LMX1B, LTBP1, MAFB, MANBA, MARCKS, MASP2, MINAR2, MLPH, MSL2, MSRA, NBL1, NCKAP5, NDFIP2, NHSL1, NOG, NUCB2, NYAP2, OFCC1, PARD3, PBX1, PCBP3,
PCSK5, PDGFRA, PEAR1, PEX2, PI15, PIEZO2, PJA2, PKD1L1, PKHD1, PKIA, PLAG1, POLR1F, POU2AF2, PPP2R3A, PPP4R3A, PRL, PRSS56, PTBP1, RAD51B, RFPL4B, RNLS, ROR1, RSPO1, RSPO2, RUNX2,
RXRA, SCN3A, SEPTIN9, SERPINA1, SERPINE3, SH2B3, SLC1A7, SLC30A10, SLC44A4, SLC4A3, SMG6, SMNDC1, SORL1, SOX2, STAG1, STAT1, STIL, STIMATE-MUSTN1, STON2, STXBP6, SYT2, TCF19, TCF7L1, TENT5A, THBS4,
THSD4, TLL1, TMEM119, TNKS, TNP1, TTC28, UBE2V2, USP1, USP2, USP24, VEGFA, VWCE, WIF1, WNT10A, WNT4, WNT7B, WWTR1, ZBTB46, ZNF169, ZNF488, ZNRF3, ZSCAN31

Set: Left 3mm weak meridian 5096 raw
